# megakaryocyte differentiation

Organism: Canis lupus familiaris
Source: Gene Ontology annotations
Aspect: biological process
Evidence codes: IBA biological aspect of ancestor; IEA electronic annotation

The process in which a myeloid precursor cell acquires specializes features of a megakaryocyte.

Genes annotated directly (1):
- ZFPM1 (zinc finger protein, FOG family member 1): involved in, IBA; IEA

Genes annotated directly: involved in, IEA (6):
BLVRB, CDKN2B, GATA1, MPIG6B, THPO, UBA5

Further genes annotated to more specific terms (6):
GP9, KIT, MED1, PIP4K2A, SH2B3, VPS33B

Identifier: GO:0030219
Synonyms: megakaryocyte cell differentiation
Parent terms: is a myeloid cell differentiation
Child terms with annotated genes: megakaryocyte development (8)
